# autosomal recessive cerebellar ataxia

Organism: Homo sapiens
Source: GenCC gene-disease validity submissions

Genes (2):
- CWF19L1 (CWF19 like cell cycle control factor 1): definitive (autosomal recessive, ClinGen) PMID:25361784 PMID:26197978
- FGF14 (fibroblast growth factor 14): limited (autosomal recessive, Ambry Genetics)

Identifier: MONDO:0015244
